herpes simplex
Xenopus laevis, Alliance of Genome Resources disease annotations

A viral infectious disease that results in formation of lesions, located in mouth, located in face, located in genitalia, or located in hands, has material basis in Human herpesvirus 1 (Simplexvirus humanalpha1) or 2 (Simplexvirus humanalpha2), which are transmitted by direct contact with an active lesion or body fluid of an infected person.

Identifier: DOID:8566
Synonyms: Herpesvirus hominis disease
Parent terms: is a Viral Skin Diseases; is a Herpesviridae Infections
Child terms with annotated genes: herpes simplex virus keratitis (2); genital herpes (1); Herpes Simplex Encephalitis (2); eczema herpeticum (3)
Evidence codes: IEA electronic annotation

Associated genes (8):
- apoe.L (apolipoprotein E L homeolog): implicated via orthology, IEA based on APOE (Hsa)
- apoe.S (apolipoprotein E S homeolog): implicated via orthology, IEA based on APOE (Hsa)
- irf5.L (interferon regulatory factor 5 L homeolog): implicated via orthology, IEA based on IRF5 (Hsa)
- irf5.S (interferon regulatory factor 5 S homeolog): implicated via orthology, IEA based on IRF5 (Hsa)
- mbl2.L (mannose binding lectin 2 L homeolog): marker via orthology, IEA based on MBL2 (Hsa) | implicated via orthology, IEA based on MBL2 (Hsa)
- rpl30.L (ribosomal protein L30 L homeolog): implicated via orthology, IEA based on RPL30 (Hsa)
- rpl30.S (ribosomal protein L30 S homeolog): implicated via orthology, IEA based on RPL30 (Hsa)
- vwf.L (von Willebrand factor L homeolog): implicated via orthology, IEA based on VWF (Hsa)

Further genes annotated to more specific terms (6):
- ido2.L (indoleamine 2,3-dioxygenase 2 L homeolog)
- ifng.L (interferon gamma L homeolog)
- ifng.S (interferon gamma S homeolog)
- stat4.L (signal transducer and activator of transcription 4 L homeolog)
- traf3.L (TNF receptor associated factor 3 L homeolog)
- traf3.S (TNF receptor associated factor 3 S homeolog)
